adult EBa1 lineage neuron
Drosophila melanogaster, Alliance of Genome Resources curated wild-type expression

Any neuron (FBbt:00005106) that is part of some adult (FBbt:00003004) and develops from some neuroblast DALv2 (FBbt:00050136).

Identifier: FBbt:00050138
Synonyms: adult DALv2 lineage neuron; adult EB lineage neuron; adult EBa1 lineage neuron; adult Ppd5 lineage neuron
Parent terms: is a adult CNS neuron; is a DALv2 lineage neuron; part of adult EBa1 lineage clone
Child terms with annotated genes: adult ellipsoid body R-neuron (19)

Genes expressed here (3):
- ccb (central complex broad): (adult stage, in situ reporter) PMID:24605774
- Poxn (Pox neuro): (adult stage, in situ reporter) PMID:30546298
- Trhn (Tryptophan hydroxylase neuronal): (adult stage, in situ reporter) PMID:27618265

Further genes annotated to more specific terms (17):
oc, Dop1R1, D, 5-HT7, Nmdar2, PyK, 5-HT2A, lilli, ChAT, SLC5A11, FMRFa, drk, Alp4, Sema1a, pdm3, hec, ftz
